# type 5 metabotropic glutamate receptor binding

Organism: Gallus gallus
Source: Gene Ontology annotations
Aspect: molecular function
Evidence codes: IEA electronic annotation

Binding to a type 5 metabotropic glutamate receptor.

Genes annotated directly (1):
- OSGIN1 (oxidative stress induced growth inhibitor 1): enables, IEA

Identifier: GO:0031802
Parent terms: is a G protein-coupled glutamate receptor binding
